Organism: Homo sapiens
Source: ChEA3 tissue library, breast
Content: genes co-expressed with the factor in samples of this tissue

Co-expressed genes (300):
RP11-428G5.7, PDILT, DNAJC28, PCDHB11, IGHVII-44-3, INPP5B, RP11-624J6.2, RP11-321E2.9, TXK, PRR19, TRUB2, CCDC141, HNRNPA1P3, MDS2, RPL3L, SUCLG2P4, RP11-9J18.1, SEPTIN12, GUSBP2, TAPBPL, RP1-303A1.1, MDGA2, GPR155, RP11-232L2.1, DOCK8-AS1,
RP11-325E14.2, ENTPD1, MTCO3P1, ZNF208, OR10V3P, GCNA, IRF4, SCHIP1, AC002486.2, SEMG2, ING5, LRRC43, RP3-405J10.5, GPR150, NIFKP6, OR10Z1, SDHAF4, SERPINB10, RP11-157K17.5, CTSLP2, BIRC8, RPL21P123, IGLVV-58, OR5D2P, AC141586.5,
RP11-484D4.3, TAS2R40, MTCO1P48, ZNF736P1Y, HSPD1P6, NDUFA5P7, LILRA5, XXBAC-BPG181M17.5, LYPLA1P3, GRIK5, CEP57L1P1, MTCO1P30, ACTG1P17, RPS15AP18, AC020550.7, RP11-326C3.4, PRDX2P4, CTB-134H23.3, NPM1P33, RPS12P28, ZNF684, AC000077.2, RP11-104C4.6, CEP76, FCRL6,
PRR3, RPS16P8, NPM1P46, HSPE1P10, WI2-89927D4.1, RP11-405A12.1, RPL23AP15, LCK, NPM1P45, PABPC1P6, RPS26P13, OR5BN2P, PIGUP1, AC002543.2, AC068522.4, TRAV36DV7, RPL5P22, NMNAT1, MISO1, VN2R3P, OR4C48P, RP11-259F16.3, NPM1P12, NICN1, RP11-81M19.1,
NPM1P18, PTGR2, SERF1A, STXBP2, RPL23AP61, UBA52P6, WDR31, RPL18AP14, ZNF726, HSPA13, AC016712.1, NPM1P31, ANKRD16, ZNF383, NPM1P52, OR10AE1P, PKNOX1, ASB4, RP11-106D4.3, PPP1R27, GMFG, CNTNAP5, ZNF224, LRTOMT, TRGV10,
NPM1P48, ZNF716, RP11-65J3.6, TUBB8P8, CCDC158, HSFY2, RP11-124D2.7, IQCB2P, RP11-849H4.2, C2orf92, SPATA6L, RP11-696N14.3, RP11-779O18.2, FAM161A, RBBP5, RP1-296G17.3, RP11-286H14.4, ATP1A4, CTD-2521M24.4, VPS54, BORCS6, EXD1, RPL18AP15, CAPN7, GRM7,
BRDT, ZNF835, ELOBP2, AL354828.2, ZNF843, STPG2, RPL23P10, AC025335.1, RPS14P8, NPM1P34, VAMP1, RBBP6, CCNB3P1, TRBV14, CTD-2285G11.1, EBPL, RP11-365F18.3, AOC2, HMGB1P39, ZNF583, ST18, RPS26P8, AC111200.2, UQCRHL, ZNF554,
RP11-791G16.2, ASB18, ABHD1, MRLN, IRAK1BP1, RP11-644F5.10, RP11-574K11.31, AC004692.5, ZNF876P, RP11-15G8.1, NPM1P21, PRDM14, ANKRD34A, ZNF101P2, RP13-16H11.9, ZBTB8B, IDO2, TNFRSF9, RPS6P20, PCDH15, RP11-820K3.3, ZNF530, CFAP68, CLNK, NPM1P35,
MTCO1P1, NPM1P23, RP11-313M3.1, RPS4XP20, SLC35D2, GPR82, CNBD2, ZNF556, SCIMP, RP11-462D18.2, ARSF, SLC24A4, RP11-687F6.4, TMEM266, CFL1P1, SMIM35, KRTAP9-6, RP11-321E2.7, ZNF90P3, CLLU1, CATSPER2P1, ANKRD42, RGN, RLIMP1, RP1-232L24.4,
SNUPN, DUSP28, AICDA, PACRG, PSMD10P2, CYP2F2P, DNAJC5B, RP1-34L19.1, ZNF200, RP11-321E2.8, RP1-199J3.5, ARGFXP2, PRR23C, APOBEC3D, NLRP12, MTND1P10, ZNF602P, MTFMT, MS4A10, ZNF620, RP11-85G20.1, MTND2P12, KCNK10, GTF2IP11, ANKRD53,
ZNF396, SLC37A3, RP11-353H3.1, XPO6, RPL21P71, CRTAM, CD28, SLC15A2, NPM1P6, MUCL3, OR7D2, ZIM3, MRPS17P1, CCDC62, MKRN9P, BNIP3P28, AC110926.4, HSPA1A, CRPPA, KBTBD8, FBXO16, ANKRD45, CTH, RP11-778D9.4, MYO18A,
METTL2B, RPL23AP70, CRX, NME6, CXCR2, DENND2A, DSCR4, PRXL2C, CASP16P, RFTN2, AS3MT, MTND5P14, RP11-34P1.1, FBXO36, HYKK, DDX25, RP11-80H18.3, FAM124A, RP11-339B9.1, ZNF713, OR1AB1P, ADAM5, IZUMO2, LRRC19, DPP10

Transcription factor: TERF2 (telomeric repeat binding factor 2)
